# PD120673

Organism: Homo sapiens
Source: Probes & Drugs

Targets (10):
- ALDH1A1 (aldehyde dehydrogenase 1 family member A1): biochemical pActivity 5.5
- DDIT3 (DNA damage inducible transcript 3): biochemical pActivity 5.0
- FTL (ferritin light chain): biochemical pActivity 5.0
- GAA (alpha glucosidase): biochemical pActivity 4.75
- HPGD (15-hydroxyprostaglandin dehydrogenase): biochemical pActivity 4.7
- HTT (huntingtin): biochemical pActivity 4.45
- KDM4E (lysine demethylase 4E): biochemical pActivity 4.45
- MAPT (microtubule associated protein tau): biochemical pActivity 4.45
- NPSR1 (neuropeptide S receptor 1): biochemical pActivity 5.0
- RORC (RAR related orphan receptor C): biochemical pActivity 5.18
